# susceptibility to T cell mediated cytotoxicity (GO:0060370)

Organism: Homo sapiens
Source: miEAA, GO Annotations indirect mature

microRNAs (62):
- hsa-let-7b-5p
- hsa-miR-106a-5p
- hsa-miR-106b-5p
- hsa-miR-1193
- hsa-miR-1270
- hsa-miR-129-5p
- hsa-miR-1304-3p
- hsa-miR-139-3p
- hsa-miR-142-5p
- hsa-miR-16-5p
- hsa-miR-17-5p
- hsa-miR-20a-5p
- hsa-miR-20b-5p
- hsa-miR-218-5p
- hsa-miR-3160-3p
- hsa-miR-3171
- hsa-miR-320a-3p
- hsa-miR-335-5p
- hsa-miR-339-5p
- hsa-miR-346
- hsa-miR-3609
- hsa-miR-3691-5p
- hsa-miR-376b-5p
- hsa-miR-376c-5p
- hsa-miR-3911
- hsa-miR-4272
- hsa-miR-432-3p
- hsa-miR-4421
- hsa-miR-4524a-3p
- hsa-miR-4531
- hsa-miR-4639-3p
- hsa-miR-4710
- hsa-miR-4725-5p
- hsa-miR-4727-5p
- hsa-miR-4752
- hsa-miR-4769-3p
- hsa-miR-4796-3p
- hsa-miR-4797-5p
- hsa-miR-5007-5p
- hsa-miR-513c-5p
- hsa-miR-514b-5p
- hsa-miR-5189-3p
- hsa-miR-519a-3p
- hsa-miR-519b-3p
- hsa-miR-519c-3p
- hsa-miR-519d-3p
- hsa-miR-526b-3p
- hsa-miR-548ah-5p
- hsa-miR-558
- hsa-miR-5590-3p
- hsa-miR-5692a
- hsa-miR-5699-3p
- hsa-miR-615-3p
- hsa-miR-620
- hsa-miR-6794-3p
- hsa-miR-6817-5p
- hsa-miR-7-1-3p
- hsa-miR-7-2-3p
- hsa-miR-7850-5p
- hsa-miR-7855-5p
- hsa-miR-8056
- hsa-miR-93-5p
